Gene set: GOBP_NEGATIVE_REGULATION_OF_B_CELL_MEDIATED_IMMUNITY
Species: Homo sapiens
Database: MSigDB 2026.2.Hs, GO biological process
Description: negative regulation of B cell mediated immunity
Exact source: GO:0002713

Members (10):
PARP3 C4BPB CR1 FOXJ1 CR2 FCGR2B CD46 C4BPA SUSD4 CR1L
